Organism: Mus musculus
Source: MSigDB 2026.2.Mm, Reactome pathways

Members (16):
- Cd44 (CD44 antigen)
- Cemip (cell migration inducing protein, hyaluronan binding)
- Chp1 (calcineurin-like EF hand protein 1)
- Gusb (glucuronidase, beta)
- Hexa (hexosaminidase A)
- Hexb (hexosaminidase B)
- Hmmr (hyaluronan mediated motility receptor (RHAMM))
- Hyal1 (hyaluronoglucosaminidase 1)
- Hyal2 (hyaluronoglucosaminidase 2)
- Hyal3 (hyaluronoglucosaminidase 3)
- Hyal4 (hyaluronoglucosaminidase 4)
- Hyal5 (hyaluronoglucosaminidase 5)
- Lyve1 (lymphatic vessel endothelial hyaluronan receptor 1)
- Slc17a5 (solute carrier family 17 (anion/sugar transporter), member 5)
- Slc9a1 (solute carrier family 9 (sodium/hydrogen exchanger), member 1)
- Stab2 (stabilin 2)

Gene set: REACTOME_HYALURONAN_DEGRADATION
Hyaluronan degradation
Exact source: R-MMU-2160916
